Organism: Rattus norvegicus
Source: miEAA, miRWalk GO mature

microRNAs (3):
- rno-miR-342-3p
- rno-miR-150-5p
- rno-miR-290

microRNA set: GO0060087 relaxation of vascular smooth muscle
